Organism: Rattus norvegicus
Source: Gene Ontology annotations
Aspect: molecular function
Evidence codes: IBA biological aspect of ancestor; IEA electronic annotation; ISO sequence orthology

Genes annotated directly (4):
- Srp14 (signal recognition particle 14): enables, IEA
- Srp14l1 (signal recognition particle 14 like 1): enables, IEA
- Srp54a (signal recognition particle 54A): enables, IBA; IEA; ISO
- Srp68 (signal recognition particle 68): enables, IEA

GO term: endoplasmic reticulum signal sequence receptor activity
Binding to an endoplasmic reticulum signal peptide, a short stretch of amino acids found in a protein that acts as a signal to localize the protein to the endoplasmic reticulum.
Identifier: GO:0030942
Synonyms: ER signal peptide binding
Parent terms: is a signal sequence receptor activity
